# combined oxidative phosphorylation deficiency 56

Organism: Homo sapiens
Source: GenCC gene-disease validity submissions

Genes (1):
- TAMM41 (TAM41 mitochondrial translocator assembly and maintenance homolog): limited (autosomal recessive, Ambry Genetics); strong (autosomal recessive, Labcorp Genetics (formerly Invitae)) PMID:35321494; strong (autosomal recessive, PanelApp Australia) PMID:29253589 PMID:35321494

Identifier: MONDO:0859323
